# phosphatase binding

Organism: Sus scrofa
Source: Gene Ontology annotations
Aspect: molecular function
Evidence codes: IBA biological aspect of ancestor; IEA electronic annotation; ISS sequence or structural similarity

Binding to a phosphatase.

Genes annotated directly (4):
- PPP1R27 (protein phosphatase 1 regulatory subunit 27): enables, IBA; IEA
- SFI1 (SFI1 centrin binding protein): enables, IBA; IEA
- TRPC4AP (transient receptor potential cation channel subfamily C member 4 associated protein): enables, IBA; IEA
- WNK1 (WNK lysine deficient protein kinase 1): enables, IEA; ISS

Genes annotated directly: enables, IEA (30):
- CEP192 (centrosomal protein 192)
- CNST (consortin, connexin sorting protein)
- CRY1 (cryptochrome circadian regulator 1)
- CRY2 (cryptochrome circadian regulator 2)
- CSRNP2 (cysteine and serine rich nuclear protein 2)
- CTNNB1 (catenin beta 1)
- CTNND1 (catenin delta 1)
- DZIP3 (DAZ interacting zinc finger protein 3)
- ELL (elongation factor for RNA polymerase II)
- FCRL6 (Fc receptor like 6)
- LOC100158069 (Fc receptor-like protein 3)
- MAPK3 (mitogen-activated protein kinase 3)
- MAST2 (microtubule associated serine/threonine kinase 2)
- NFATC2 (nuclear factor of activated T cells 2)
- NHERF2 (NHERF family PDZ scaffold protein 2)
- PPP1R11 (protein phosphatase 1 regulatory inhibitor subunit 11)
- PPP1R18 (protein phosphatase 1 regulatory subunit 18)
- PPP1R35 (protein phosphatase 1 regulatory subunit 35)
- PPP1R36 (protein phosphatase 1 regulatory subunit 36)
- RCAN3 (RCAN family member 3)
- SBF2 (SET binding factor 2)
- SH3RF2 (SH3 domain containing ring finger 2)
- SH3YL1 (SH3 and SYLF domain containing 1)
- SMAD2 (SMAD family member 2)
- SPRED1 (sprouty related EVH1 domain containing 1)
- SPTBN4 (spectrin beta, non-erythrocytic 4)
- SYK (spleen associated tyrosine kinase)
- TERF2IP (TERF2 interacting protein)
- TPRN (taperin)
- TSC2 (TSC complex subunit 2)

Further genes annotated to more specific terms (83):
- JUP (junction plakoglobin)
- PABIR1 (PP2A Aalpha (PPP2R1A) and B55A (PPP2R2A) interacting phosphatase regulator 1)
- PPME1 (protein phosphatase methylesterase 1)
- PPP1R3G (protein phosphatase 1 regulatory subunit 3G)
- PPP1R3D (protein phosphatase 1 regulatory subunit 3D)
- DAB2IP (DAB2 interacting protein)
- DYNLT4 (dynein light chain Tctex-type 4)
- PPP1R15B (protein phosphatase 1 regulatory subunit 15B)
- MTMR9 (myotubularin related protein 9)
- CDH2 (cadherin 2)
- VCP (valosin containing protein)
- MTMR3 (myotubularin related protein 3)
- RACK1 (receptor for activated C kinase 1)
- SKAP1 (src kinase associated phosphoprotein 1)
- ANKLE2 (ankyrin repeat and LEM domain containing 2)
- ROS1 (ROS proto-oncogene 1, receptor tyrosine kinase)
- JAK1 (Janus kinase 1)
- MFHAS1 (multifunctional ROCO family signaling regulator 1)
- PIK3R1 (phosphoinositide-3-kinase regulatory subunit 1)
- PHACTR4 (phosphatase and actin regulator 4)
- ENSA (endosulfine alpha)
- ATP2B4 (ATPase plasma membrane Ca2+ transporting 4)
- PPP1R3C (protein phosphatase 1 regulatory subunit 3C)
- FOXO1 (forkhead box O1)
- TRAF2 (TNF receptor associated factor 2)
- PPP1R3E (protein phosphatase 1 regulatory subunit 3E)
- MAPK14 (mitogen-activated protein kinase 14)
- AKAP5 (A-kinase anchoring protein 5)
- SOD1 (superoxide dismutase 1)
- JAK3 (Janus kinase 3)
- AMBRA1 (autophagy and beclin 1 regulator 1)
- PPP1R3F (protein phosphatase 1 regulatory subunit 3F)
- STX17 (syntaxin 17)
- ANAPC4 (anaphase promoting complex subunit 4)
- SPHK1 (sphingosine kinase 1)
- ANK1 (ankyrin 1)
- PPP1R3A (protein phosphatase 1 regulatory subunit 3A)
- VRK3 (VRK serine/threonine kinase 3)
- GTF2F1 (general transcription factor IIF subunit 1)
- NEK2 (NIMA related kinase 2)
- FBXL2 (F-box and leucine rich repeat protein 2)
- ARPP19 (cAMP regulated phosphoprotein 19)
- PPP1R10 (protein phosphatase 1 regulatory subunit 10)
- AP3B1 (adaptor related protein complex 3 subunit beta 1)
- EIF2AK3 (eukaryotic translation initiation factor 2 alpha kinase 3)
- PPP1R15A (protein phosphatase 1 regulatory subunit 15A)
- TBK1 (TANK binding kinase 1)
- ITGA1 (integrin subunit alpha 1)
- SMG5 (SMG5 nonsense mediated mRNA decay factor)
- PPP1R3B (protein phosphatase 1 regulatory subunit 3B)
- PIK3R2 (phosphoinositide-3-kinase regulatory subunit 2)
- LOC106510645 (myotubularin-related protein 9-like)
- NFATC1 (nuclear factor of activated T cells 1)
- MAP3K5 (mitogen-activated protein kinase kinase kinase 5)
- MVP (major vault protein)
- ANAPC7 (anaphase promoting complex subunit 7)
- PPP6R3 (protein phosphatase 6 regulatory subunit 3)
- NPTXR (neuronal pentraxin receptor)
- KDSR (3-ketodihydrosphingosine reductase)
- SLC9A1 (solute carrier family 9 member A1)
- CLEC12B (C-type lectin domain family 12 member B)
- MARK3 (microtubule affinity regulating kinase 3)
- PPP3CB (protein phosphatase 3 catalytic subunit beta)
- FER (FER tyrosine kinase)
- CSF1R (colony stimulating factor 1 receptor)
- KCNQ1 (potassium voltage-gated channel subfamily Q member 1)
- PDLIM4 (PDZ and LIM domain 4)
- MYO16 (myosin XVI)
- LCK (LCK proto-oncogene, Src family tyrosine kinase)
- SHOC2 (SHOC2 leucine rich repeat scaffold protein)
- MTMR4 (myotubularin related protein 4)
- MET (MET proto-oncogene, receptor tyrosine kinase)
- ANAPC5 (anaphase promoting complex subunit 5)
- CDH5 (cadherin 5)
- GNA12 (G protein subunit alpha 12)
- YWHAZ (tyrosine 3-monooxygenase/tryptophan 5-monooxygenase activation protein zeta)
- PPP6R2 (protein phosphatase 6 regulatory subunit 2)
- PTPRT (protein tyrosine phosphatase receptor type T)
- IQGAP1 (IQ motif containing GTPase activating protein 1)
- PPP6R1 (protein phosphatase 6 regulatory subunit 1)
- STYXL1 (serine/threonine/tyrosine interacting like 1)
- CTTNBP2NL (CTTNBP2 N-terminal like)
- CD22 (CD22 molecule)

Identifier: GO:0019902
Parent terms: is a enzyme binding
Child terms with annotated genes: protein phosphatase binding (87)
